# N-acylmannosamine kinase activity

Organism: Mus musculus
Source: Gene Ontology annotations
Aspect: molecular function
Evidence codes: IBA biological aspect of ancestor; IDA direct assay; IEA electronic annotation; IMP mutant phenotype; ISO sequence orthology; ISS sequence or structural similarity

Catalysis of the reaction: ATP + N-acyl-D-mannosamine = ADP + N-acyl-D-mannosamine 6-phosphate.

Genes annotated directly (2):
- Gne (glucosamine (UDP-N-acetyl)-2-epimerase/N-acetylmannosamine kinase): enables, IMP PMID:38237079; IEA; ISS; IBA; 1 more
- Nagk (N-acetylglucosamine kinase): enables, IDA PMID:10824116; IEA

Identifier: GO:0009384
Parent terms: is a phosphotransferase activity, alcohol group as acceptor; is a carbohydrate kinase activity
